# chemical compound accumulation: decreased (iron atom)

Organism: Saccharomyces cerevisiae S288C
Source: Saccharomyces Genome Database phenotype annotations

Genes whose perturbation gives this phenotype (2):
- VPS13 (membrane morphogenesis protein VPS13): null, classical genetics, iron content is lower in the null mutant relative to wt, and can be increased by treatment with CuSO PMID:33668157
- FET3 (ferroxidase FET3): null, classical genetics, iron content is 74% that of wt and is further decreased to 45% by treatment with CuSO4 PMID:33668157

Parent terms: is a chemical compound accumulation: decreased
